OR10H1 (Homo sapiens): relations recorded in curated interaction databases

OR10H1 interacts with ABCA2 (BioGRID) [PMID 33961781]; ABCC10 (BioGRID) [PMID 33961781]; ABCC4 (BioGRID) [PMID 33961781]; ABHD6 (BioGRID) [PMID 33961781]; ADCY3 (BioGRID) [PMID 33961781]; AHNAK (IntAct/BioGRID) [PMID 30021884]; AKAP9 (BioGRID) [PMID 33961781]; AMFR (BioGRID) [PMID 33961781]; ANGEL1 (BioGRID) [PMID 33961781]; ANO6 (BioGRID) [PMID 33961781]; ATG9A (BioGRID) [PMID 33961781]; ATP7A (BioGRID) [PMID 33961781]; CYP51A1 (BioGRID) [PMID 33961781]; DNAJC18 (BioGRID) [PMID 33961781]; FOCAD (BioGRID) [PMID 33961781]; HDAC6 (BioGRID) [PMID 33961781]; HSPA2 (BioGRID) [PMID 33961781]; KCNT2 (BioGRID) [PMID 33961781]; LRIG3 (BioGRID) [PMID 33961781]; LRP10 (BioGRID) [PMID 33961781]; LRP12 (BioGRID) [PMID 33961781]; LRRC8E (BioGRID) [PMID 33961781]; MARCHF6 (BioGRID) [PMID 33961781]; NDFIP1 (BioGRID) [PMID 33961781]; NPC1 (BioGRID) [PMID 33961781].
OR10H1 interacts with NPLOC4 (BioGRID) [PMID 33961781]; NRP1 (BioGRID) [PMID 33961781]; PDE4DIP (BioGRID) [PMID 33961781]; PIEZO1 (BioGRID) [PMID 33961781]; PIGA (BioGRID) [PMID 33961781]; PKD2 (BioGRID) [PMID 33961781]; PLEKHB1 (BioGRID) [PMID 33961781]; PPP1R15B (BioGRID) [PMID 33961781]; PTRH2 (BioGRID) [PMID 33961781]; RLBP1 (BioGRID) [PMID 33961781]; SARAF (BioGRID) [PMID 33961781]; SETD2 (BioGRID) [PMID 33961781]; SLC12A4 (BioGRID) [PMID 33961781]; SLC12A6 (BioGRID) [PMID 33961781]; SLC12A7 (BioGRID) [PMID 33961781]; SLC29A1 (BioGRID) [PMID 33961781]; SLC44A1 (BioGRID) [PMID 33961781]; SNX14 (BioGRID) [PMID 33961781]; TMUB2 (BioGRID) [PMID 33961781]; TPP2 (BioGRID) [PMID 33961781]; TSPAN3 (BioGRID) [PMID 33961781]; YTHDF1 (BioGRID) [PMID 33961781].